Organism: Gallus gallus
Source: miRDB v6.0
Method: targets predicted by MirTarget, scored from 50 to 100; a score above 80 is most likely real

Predicted targets, score 80 to 90 (38):
- IL1RAPL1 (interleukin 1 receptor accessory protein like 1)
- GDAP1 (ganglioside induced differentiation associated protein 1)
- GALNT1 (polypeptide N-acetylgalactosaminyltransferase 1)
- BDNF (brain derived neurotrophic factor)
- WNT9A (Wnt family member 9A)
- LGALSL (galectin like)
- PRTG (protogenin)
- IFFO2 (intermediate filament family orphan 2)
- FAM174A (family with sequence similarity 174 member A)
- GTF2H1 (general transcription factor IIH subunit 1)
- SDC2 (syndecan 2)
- WDR26 (WD repeat domain 26)
- SGO1 (shugoshin 1)
- RBMS3 (RNA binding motif single stranded interacting protein 3)
- PLCL1 (phospholipase C like 1)
- LYG4 (lysozyme g4)
- DIAPH3 (diaphanous related formin 3)
- CADM2 (cell adhesion molecule 2)
- MAPRE1 (microtubule associated protein RP/EB family member 1)
- NR5A2 (nuclear receptor subfamily 5 group A member 2)
- CNOT6 (CCR4-NOT transcription complex subunit 6)
- RAP2A (RAP2A, member of RAS oncogene family)
- NAA50 (N(alpha)-acetyltransferase 50, NatE catalytic subunit)
- NR6A1 (nuclear receptor subfamily 6 group A member 1)
- ZMYND11 (zinc finger MYND-type containing 11)
- GOPC (golgi associated PDZ and coiled-coil motif containing)
- SUZ12 (SUZ12 polycomb repressive complex 2 subunit)
- ATG14 (autophagy related 14)
- NCAM1 (neural cell adhesion molecule 1)
- APH1A (aph-1 homolog A, gamma-secretase subunit)
- NCOR2 (nuclear receptor corepressor 2)
- LOC423967 (uncharacterized LOC423967)
- RFFL (ring finger and FYVE like domain containing E3 ubiquitin protein ligase)
- MYD88 (MYD88 innate immune signal transduction adaptor)
- NFATC3 (nuclear factor of activated T-cells 3)
- RC3H2 (ring finger and CCCH-type domains 2)
- USP12 (ubiquitin specific peptidase 12)
- NCOA6 (nuclear receptor coactivator 6)

Predicted targets, score 90 to 100 (21):
- LHFPL4 (LHFPL tetraspan subfamily member 4)
- AHR1A (aryl hydrocarbon receptor 1 alpha)
- SYNGR3 (synaptogyrin 3)
- FBXL20 (F-box and leucine rich repeat protein 20)
- DAZAP1 (DAZ associated protein 1)
- TMEM273 (transmembrane protein 273)
- TRIM13 (tripartite motif containing 13)
- KLHL29 (kelch like family member 29)
- CDK6 (cyclin dependent kinase 6)
- SKP1 (S-phase kinase-associated protein 1)
- TIAM1 (T-cell lymphoma invasion and metastasis 1)
- ACTG1 (actin gamma 1)
- PGBD5 (piggyBac transposable element derived 5)
- KPNA5 (karyopherin subunit alpha 5)
- TFAP2C (transcription factor AP-2 gamma)
- FIGN (fidgetin, microtubule severing factor)
- RORA (RAR related orphan receptor A)
- EPHA5 (EPH receptor A5)
- CSMD1 (CUB and Sushi multiple domains 1)
- AGPAT3 (1-acylglycerol-3-phosphate O-acyltransferase 3)
- EBF2 (EBF transcription factor 2)

Transcript models since retired from RefSeq, score 80 or more (28):
XM_015278888, XM_416699, XM_015278889, XM_015288799, XM_004937725, XM_015285053, XM_015286149, XM_015278887, XM_004937722, XM_004944560, XM_015286154, XM_015285055, XM_004937723, XM_015288805, XM_015279004, XM_015288794, XM_015288520, XM_015286151, XM_004938382, XM_015295542, XM_015286152, NM_204265, XM_015295264, XM_015275621, XM_015288813,
XM_015299657, XM_004937731, XM_015285054

microRNA: gga-miR-10a-5p
